# SRP-dependent cotranslational protein targeting to membrane

Organism: Xenopus tropicalis
Source: Gene Ontology annotations
Aspect: biological process
Evidence codes: IBA biological aspect of ancestor; IEA electronic annotation

The targeting of proteins to a membrane that occurs during translation and is dependent upon two key components, the signal-recognition particle (SRP) and the SRP receptor. SRP is a cytosolic particle that transiently binds to the endoplasmic reticulum (ER) signal sequence in a nascent protein, to the large ribosomal unit, and to the SRP receptor in the ER membrane.

Genes annotated directly: acts upstream of or within, IEA (5):
srp19 srp54 srpra srp14 ssr3

Genes annotated directly: acts upstream of or within, IEA | involved in, IBA (4):
sec63, srp68, srp72, srp9

Further genes annotated to more specific terms (4):
- tram1 (translocation associated membrane protein 1)
- sec61a1 (Sec61 translocon alpha 1 subunit)
- tram2 (translocation associated membrane protein 2)
- sec61b (SEC61 translocon beta subunit)

Identifier: GO:0006614
Synonyms: SRP-dependent cotranslational membrane targeting; SRP-dependent cotranslational protein-membrane targeting
Parent terms: is a cotranslational protein targeting to membrane; is a protein targeting to ER
Child terms with annotated genes: SRP-dependent cotranslational protein targeting to membrane, translocation (6); SRP-dependent cotranslational protein targeting to membrane, signal sequence recognition (1)
